# phosphatidylserine acyl-chain remodeling

Organism: Rattus norvegicus
Source: Gene Ontology annotations
Aspect: biological process
Evidence codes: IEA electronic annotation; ISO sequence orthology; ISS sequence or structural similarity

Remodeling the acyl chains of phosphatidylserine, through sequential deacylation and re-acylation reactions, to generate phosphatidylserine containing different types of fatty acid acyl chains.

Genes annotated directly (5):
- Lpcat3 (lysophosphatidylcholine acyltransferase 3): involved in, ISS; IEA; ISO
- Mboat2 (membrane bound glycerophospholipid O-acyltransferase 2): involved in, ISS; ISO
- Lpcat4 (lysophosphatidylcholine acyltransferase 4): involved in, ISO
- Pla2g2f (phospholipase A2, group IIF): involved in, IEA; ISO
- Mboat1 (membrane bound glycerophospholipid O-acyltransferase 1): involved in, ISO

Identifier: GO:0036150
Synonyms: phosphatidyl-L-serine acyl-chain remodeling; phosphatidylserine acyl-chain remodelling
Parent terms: is a phosphatidylserine metabolic process
